somite 22
Danio rerio, FishEnrichr library Phenotype GeneRIF

Set type: genes linked to the term through PubMed papers that mention both

Genes (15):
- 192346
- cdx1b (caudal type homeobox 1 b)
- dio1 (iodothyronine deiodinase 1)
- dio2 (iodothyronine deiodinase 2)
- dio3b (iodothyronine deiodinase 3b)
- dpf3 (double PHD fingers 3)
- fgf3 (fibroblast growth factor 3)
- fgf8a (fibroblast growth factor 8a)
- irf6 (interferon regulatory factor 6)
- klf8 (KLF transcription factor 8)
- mstnb (myostatin b)
- ndr1 (nodal-related 1)
- ndr2 (nodal-related 2)
- si:ch211-185a18.2 (si:ch211-185a18.2)
- spaw (southpaw)
